# FENTICLOR

Organism: Homo sapiens
Source: DGIdb

Targets (19):
- ALOX15 (arachidonate 15-lipoxygenase): DTC
- ALOX15B (arachidonate 15-lipoxygenase type B): DTC
- AR (androgen receptor): DTC
- ATG4B (autophagy related 4B cysteine peptidase): DTC
- CYP2C19 (cytochrome P450 family 2 subfamily C member 19): DTC
- CYP2C9 (cytochrome P450 family 2 subfamily C member 9): DTC
- FASN (fatty acid synthase): DTC
- GLP1R (glucagon like peptide 1 receptor): DTC
- HPGD (15-hydroxyprostaglandin dehydrogenase): DTC
- HSD17B10 (hydroxysteroid 17-beta dehydrogenase 10): DTC
- HSP90AA1 (heat shock protein 90 alpha family class A member 1): DTC
- IDH1 (isocitrate dehydrogenase (NADP(+)) 1): DTC
- NFE2L2 (NFE2 like bZIP transcription factor 2): DTC
- PLA2G1B (phospholipase A2 group IB): DTC
- PPARD (peroxisome proliferator activated receptor delta): DTC
- RAPGEF4 (Rap guanine nucleotide exchange factor 4): DTC
- RORC (RAR related orphan receptor C): DTC
- SMAD3 (SMAD family member 3): DTC
- TP53 (tumor protein p53): DTC
